Organism: Homo sapiens
Source: Harmonizome dataset GeneRIF Biological Term Annotations
Set type: biological term
Association: gene-biological term associations from literature-supported statements describing functions of genes
Measurement: association by literature curation

Genes (32):
- AIM2 (absent in melanoma 2)
- BAX (BCL2 associated X, apoptosis regulator)
- BID (BH3 interacting domain death agonist)
- BMP2 (bone morphogenetic protein 2)
- CALR (calreticulin)
- CASP1 (caspase 1)
- CASP8 (caspase 8)
- CNOT8 (CCR4-NOT transcription complex subunit 8)
- CTSB (cathepsin B)
- CXCL8 (C-X-C motif chemokine ligand 8)
- DUSP10 (dual specificity phosphatase 10)
- FAF1 (Fas associated factor 1)
- IFI16 (interferon gamma inducible protein 16)
- IL1B (interleukin 1 beta)
- LCAT (lecithin-cholesterol acyltransferase)
- MAPRE1 (microtubule associated protein RP/EB family member 1)
- MEFV (MEFV innate immunity regulator, pyrin)
- MIR143 (microRNA 143)
- NFKB1 (nuclear factor kappa B subunit 1)
- NLRP1 (NLR family pyrin domain containing 1)
- NLRP10 (NLR family pyrin domain containing 10)
- NLRP12 (NLR family pyrin domain containing 12)
- NLRP3 (NLR family pyrin domain containing 3)
- NOD1 (nucleotide binding oligomerization domain containing 1)
- PHOX2B (paired like homeobox 2B)
- PML (PML nuclear body scaffold)
- PSTPIP1 (proline-serine-threonine phosphatase interacting protein 1)
- PYCARD (PYD and CARD domain containing)
- PYDC1 (pyrin domain containing 1)
- PYDC2 (pyrin domain containing 2)
- SLC1A5 (solute carrier family 1 member 5)
- TP53 (tumor protein p53)

Set: asc
